BRCA1-C complex
Danio rerio, Gene Ontology annotations

A protein complex that contains the BRCA1-BARD1 heterodimer, CtIP and Mre11/Rad50/NBS1 (M/R/N) complex, and binds to DNA at DNA damage sites. BRCA1-C binding ta damaged DNA is required for DNA damage-induced Chk1 phosphorylation and the G2/M transition checkpoint.

Identifier: GO:0070533
Parent terms: is a nuclear protein-containing complex
Aspect: cellular component
Evidence codes: IBA biological aspect of ancestor

Genes annotated directly (2):
- bard1 (BRCA1 associated RING domain 1): part of, IBA
- si:dkey-74k8.4 (si:dkey-74k8.4): part of, IBA
